heat sensitivity: increased (part 6 of 10)
Saccharomyces cerevisiae S288C, Saccharomyces Genome Database phenotype annotations

Sensitivity to temperatures that are higher than optimal growth temperature.

Child terms with annotated genes: heat sensitivity: increased (hydrogen peroxide) (1); heat sensitivity: increased (2-deoxy-D-glucose) (1); heat sensitivity: increased (ricinoleic acid) (1); heat sensitivity: increased (glycerol) (1); heat sensitivity: increased ((1->6)-beta-D-glucan) (1); heat sensitivity: increased (glucitol) (1); heat sensitivity: increased (radicicol) (1)

Genes whose perturbation gives this phenotype, continued:
- BUL1: null, classical genetics, elevated temperature (37°C), heat sensitivity is suppressed by the addition of 1M sorbitol PMID:8668140; null, homozygous diploid, systematic mutation set, elevated temperature (37°C) PMID:18780730; null, systematic mutation set, elevated temperature (37°C) PMID:19638689
- UGP1: conditional, large-scale survey, elevated temperature (32°C), no growth PMID:18439903
- TAM41: null, classical genetics, elevated temperature (37°C) PMID:16790493; conditional, large-scale survey, elevated temperature (37°C), no growth PMID:18439903; null, classical genetics, elevated temperature (37°C) PMID:23623749; 1 more
- GEP4: null, homozygous diploid, systematic mutation set, elevated temperature (37°C) PMID:18780730; null, systematic mutation set, elevated temperature (37°C) PMID:19638689; null, classical genetics, elevated temperature (37°C) PMID:20485265
- GYP1: null, homozygous diploid, systematic mutation set, elevated temperature (37°C) PMID:18780730
- RAD3: conditional, classical genetics, elevated temperature (39°C) PMID:8107780; conditional, classical genetics, nonpermissive temperature (37°C) PMID:3323825
- CTR86: conditional, large-scale survey, elevated temperature (30°C), no growth PMID:18439903
- VPS21: null, homozygous diploid, systematic mutation set, elevated temperature (37°C) PMID:18780730; null, classical genetics, elevated temperature (36°C) PMID:23325927
- RIB2 (bifunctional DRAP deaminase/tRNA pseudouridine synthase RIB2): conditional, large-scale survey, elevated temperature (37°C), no growth PMID:18439903
- CIN1: null, homozygous diploid, systematic mutation set, elevated temperature (37°C) PMID:18780730
- SOF1: conditional, large-scale survey, elevated temperature (37°C), no growth PMID:18439903
- MSM1: null, homozygous diploid, systematic mutation set, elevated temperature (37°C) PMID:18780730
- TIF11: conditional, large-scale survey, elevated temperature (37°C), no growth PMID:18439903; conditional, classical genetics, gcn2∆ background PMID:16193068; reduction of function, classical genetics, elevated temperature (37°C), gcn2∆ background; allele required overexpression to compensate for reduced steady state levels PMID:16193068; 1 more
- RPL40A: null, homozygous diploid, systematic mutation set, elevated temperature (37°C) PMID:18780730
- FRD1: null, systematic mutation set, elevated temperature (37°C) PMID:19638689
- MRX1: null, homozygous diploid, systematic mutation set, elevated temperature (37°C) PMID:18780730; null, classical genetics, elevated temperature (37°C) PMID:19806183
- YPP1 (Ypp1p): reduction of function, classical genetics, elevated temperature (38°C) PMID:24360784
- WHI2: null, classical genetics, minimal medium | elevated temperature (37°C), null mutant is temperature sensitive at both low and high density; strain dependent, as S288C is not PMID:15020461; null, systematic mutation set, elevated temperature (39°C), medium heat-sensitivity PMID:20398213
- RPS29A: null, homozygous diploid, systematic mutation set, elevated temperature (37°C) PMID:18780730
- MRPS17 (mitochondrial 37S ribosomal protein uS17m MRPS17): null, homozygous diploid, systematic mutation set, elevated temperature (37°C) PMID:18780730
- GOS1 (Gos1p): null, homozygous diploid, systematic mutation set, elevated temperature (37°C) PMID:18780730
- CEG1: conditional, classical genetics, elevated temperature (37°C) PMID:8718687
- TIM18: null, homozygous diploid, systematic mutation set, elevated temperature (37°C) PMID:18780730
- TRM82: conditional, classical genetics, elevated temperature (39°C), growth was assayed in a trm82 trm4 double null mutant background to amplify growth defects PMID:26416026
- OPI8: null, systematic mutation set, elevated temperature (37°C) PMID:19638689
- SHE9: null, homozygous diploid, systematic mutation set, elevated temperature (37°C) PMID:18780730
- ERD2: conditional, large-scale survey, elevated temperature (37°C), very slow growth PMID:18439903
- TOM40: conditional, classical genetics, elevated temperature (37°C) PMID:8344244; null, heterozygous diploid, systematic mutation set, elevated temperature (37°C) PMID:18780730
- TRS23: conditional, large-scale survey, elevated temperature (37°C), very slow growth PMID:18439903; reduction of function, classical genetics, elevated temperature (38°C) PMID:22645708
- CHD1: reduction of function, systematic mutation set, elevated temperature (42°C) PMID:34663920
- ARP5: null, homozygous diploid, systematic mutation set, elevated temperature (37°C) PMID:18780730; null, classical genetics, elevated temperature (37°C) PMID:20190278
- RPS11B: null, homozygous diploid, systematic mutation set, elevated temperature (37°C) PMID:18780730
- NKP2: null, homozygous diploid, systematic mutation set, elevated temperature (37°C) PMID:18780730; null, systematic mutation set, elevated temperature (39°C), strong heat-sensitivity; absence of growth PMID:20398213
- TBF1: conditional, classical genetics, elevated temperature (37°C) PMID:23222485; conditional, classical genetics, elevated temperature (32°C) PMID:23222485
- KAR3: null, systematic mutation set, elevated temperature (37°C) PMID:19638689
- TAF7 (TATA-binding protein-associated factor TAF7): conditional, classical genetics, elevated temperature (37°C) PMID:12840001
- RNT1: null, classical genetics, elevated temperature (37°C), heat sensitivity suppressed by the addition of 1M sorbitol PMID:22576366
- LIP1: conditional, large-scale survey, elevated temperature (37°C), no growth; slow growth at 34 deg C PMID:18439903
- ATG17 (protein kinase regulatory subunit ATG17): null, homozygous diploid, systematic mutation set, elevated temperature (37°C) PMID:18780730
- CRD1: null, classical genetics, elevated temperature (37°C), both fermentable and nonfermentable carbon sources PMID:10777514; null, homozygous diploid, systematic mutation set, elevated temperature (37°C) PMID:18780730; null, classical genetics, elevated temperature (37°C) PMID:19656950; 2 more
- RPS26B: null, classical genetics, YPGly | elevated temperature (35°C) PMID:29118025
- RPL6B (60S ribosomal protein eL6 RPL6B): null, homozygous diploid, systematic mutation set, elevated temperature (37°C) PMID:18780730
- YTP1: null, homozygous diploid, systematic mutation set, elevated temperature (37°C) PMID:18780730
- CRS1: conditional, large-scale survey, elevated temperature (37°C), no growth PMID:18439903
- YPR099C: null, classical genetics, elevated temperature (37°C) PMID:31374566
- YSH1: conditional, large-scale survey, elevated temperature (34°C), no growth PMID:18439903; conditional, classical genetics, elevated temperature (33°C), no growth PMID:18971324; conditional, classical genetics, elevated temperature (37°C) PMID:19324962; 1 more
- SGV1: conditional, classical genetics, elevated temperature (37°C) PMID:8293972; conditional, classical genetics, elevated temperature (37°C), very strong temperature sensitivity PMID:12972617; conditional, classical genetics, elevated temperature (37°C), strong temperature sensitivity PMID:12972617; 1 more
- RPL43A: null, homozygous diploid, systematic mutation set, elevated temperature (37°C) PMID:18780730
- SFI1: conditional, classical genetics, elevated temperature (36°C) PMID:14504268; conditional, classical genetics, elevated temperature (37°C), grows significantly slower at elevated temperature PMID:17392514
- PRE8: conditional, large-scale survey, elevated temperature (34°C), no growth PMID:18439903
- MRPS28: null, homozygous diploid, systematic mutation set, elevated temperature (37°C) PMID:18780730
- RAD50: null, homozygous diploid, systematic mutation set, elevated temperature (37°C) PMID:18780730
- CPR1: null, classical genetics, elevated temperature (40°C) PMID:17116574
- CDC123: conditional, classical genetics, elevated temperature (37°C) PMID:15319434
- STE50: null, systematic mutation set, elevated temperature (39°C), strong heat-sensitivity; absence of growth PMID:20398213
- DID2: null, homozygous diploid, systematic mutation set, elevated temperature (37°C) PMID:18780730; null, classical genetics, elevated temperature (37°C) PMID:18806212
- ATP2: null, homozygous diploid, systematic mutation set, elevated temperature (37°C) PMID:18780730
- HAS1: conditional, large-scale survey, elevated temperature (37°C), no growth PMID:18439903
- TPN1 (Tpn1p): null, homozygous diploid, systematic mutation set, elevated temperature (37°C) PMID:18780730
- NEW1: null, classical genetics, elevated temperature (37°C) PMID:19806183
- MRPL37: null, homozygous diploid, systematic mutation set, elevated temperature (37°C) PMID:18780730
- VAM3: null, heterozygous diploid, systematic mutation set, elevated temperature (37°C) PMID:18780730
- GCN5: null, classical genetics, elevated temperature (37°C) PMID:18039853; null, homozygous diploid, systematic mutation set, elevated temperature (37°C) PMID:18780730; null, systematic mutation set, elevated temperature (39°C), medium heat-sensitivity PMID:20398213; 3 more
- ISW1: null, classical genetics, elevated temperature (37°C) PMID:19273607; null, systematic mutation set, elevated temperature (39°C), weak heat-sensitivity; formation of smaller colonies than WT PMID:20398213
- HER2: null, homozygous diploid, systematic mutation set, elevated temperature (37°C) PMID:18780730
- TAF4: conditional, classical genetics, elevated temperature (37°C) PMID:12237303; conditional, classical genetics, elevated temperature (37°C) PMID:12840001; conditional, classical genetics, elevated temperature (37°C) PMID:23814059
- MRPL20: null, homozygous diploid, systematic mutation set, elevated temperature (37°C) PMID:18780730
- NSR1: null, homozygous diploid, systematic mutation set, elevated temperature (37°C) PMID:18780730
- RIX7: conditional, classical genetics, elevated temperature (37°C), rix7-1 and rix7-delta14N result in a similar heat sensitive phenotype PMID:18559667
- SNU114: conditional, classical genetics, elevated temperature (37°C) PMID:12189173
- SWS2: null, homozygous diploid, systematic mutation set, elevated temperature (37°C) PMID:18780730
- YCX1: null, systematic mutation set, elevated temperature (39°C), weak heat-sensitivity; formation of smaller colonies than WT PMID:20398213; null, classical genetics, Elevated temperature (37°C), Activity of calcineurin as measured by 4X calcineurin-dependent response element (CDRE)-LacZ reporte PMID:36965615
- SNF7: null, classical genetics, YPD | elevated temperature (37°C) PMID:8224817; null, homozygous diploid, systematic mutation set, elevated temperature (37°C) PMID:18780730; null, classical genetics, elevated temperature (37°C) PMID:18806212
- OCA4 (Oca4p): null, homozygous diploid, systematic mutation set, elevated temperature (37°C) PMID:18780730
- CAB4: conditional, large-scale survey, elevated temperature (37°C), no growth PMID:18439903
- CDC10: conditional, classical genetics, elevated temperature (36°C) PMID:17248617; null, homozygous diploid, systematic mutation set, elevated temperature (37°C) PMID:18780730; null, systematic mutation set, elevated temperature (37°C) PMID:19638689; 5 more
- VMA16: null, systematic mutation set, elevated temperature (37°C) PMID:19638689
- ATC1: null, homozygous diploid, systematic mutation set, elevated temperature (37°C) PMID:18780730
- BUR2: null, homozygous diploid, systematic mutation set, elevated temperature (37°C) PMID:18780730; null, systematic mutation set, elevated temperature (39°C), strong heat-sensitivity; absence of growth PMID:20398213
- CYR1: conditional, classical genetics, elevated temperature (36°C) PMID:2157625; conditional, homozygous diploid, elevated temperature (35°C) PMID:6305691
- YTA7: null, homozygous diploid, systematic mutation set, elevated temperature (37°C) PMID:18780730
- RIM9: null, homozygous diploid, systematic mutation set, elevated temperature (37°C) PMID:18780730
- LEA1: null, classical genetics, elevated temperature (37°C) PMID:9799242; null, homozygous diploid, systematic mutation set, elevated temperature (37°C) PMID:18780730; null, systematic mutation set, elevated temperature (37°C) PMID:19638689; 1 more
- MSK1: null, homozygous diploid, systematic mutation set, elevated temperature (37°C) PMID:18780730
- HEM14: null, homozygous diploid, systematic mutation set, elevated temperature (37°C) PMID:18780730
- AKL1: overexpression, systematic mutation set, elevated temperature (39°C), exacerbates toxicity PMID:27693355
- CTR9: null, classical genetics, elevated temperature (38°C) PMID:12395202; null, classical genetics, elevated temperature (38°C) | sorbitol (1 M) PMID:12395202; null, homozygous diploid, systematic mutation set, elevated temperature (37°C) PMID:18780730
- SSH1: null, homozygous diploid, systematic mutation set, elevated temperature (37°C) PMID:18780730
- DIP5: null, homozygous diploid, systematic mutation set, elevated temperature (37°C) PMID:18780730
- RPB11 (DNA-directed RNA polymerase II core subunit RPB11): conditional, classical genetics, elevated temperature (37°C) PMID:15987790
- HCM1 (Hcm1p): null, homozygous diploid, systematic mutation set, elevated temperature (37°C) PMID:18780730
- TPP1: null, homozygous diploid, systematic mutation set, elevated temperature (37°C) PMID:18780730
- IRC3 (double-stranded DNA-dependent ATPase): null, classical genetics, elevated temperature (37°C) PMID:10077188; null, homozygous diploid, systematic mutation set, elevated temperature (37°C) PMID:18780730
- REX4: null, homozygous diploid, systematic mutation set, elevated temperature (37°C) PMID:18780730
- RPC53 (DNA-directed RNA polymerase III subunit C53): conditional, classical genetics, elevated temperature (37°C) PMID:1406624; reduction of function, systematic mutation set, elevated temperature (42°C) PMID:34663920
- MAM3: null, homozygous diploid, systematic mutation set, elevated temperature (37°C) PMID:18780730
- CTF13: conditional, classical genetics, elevated temperature (37°C) PMID:2407610
- SEC65: conditional, classical genetics, elevated temperature (36°C), immediate growth defect PMID:10921896; null, classical genetics, elevated temperature (37°C) PMID:1313948
- RFC5: conditional, classical genetics, elevated temperature (37°C) PMID:8692942
- SDS3: null, systematic mutation set, elevated temperature (39°C), medium heat-sensitivity PMID:20398213
- STT4: conditional, classical genetics, elevated temperature (37°C) PMID:1538690; conditional, classical genetics, elevated temperature (37°C), undergo cell lysis that is suppressed by the addition of 1M sorbitol PMID:10930462; conditional, classical genetics, elevated temperature (37°C), severe growth defect at 37°C PMID:40550329; 1 more
- CDC25: conditional, classical genetics, elevated temperature (36°C) PMID:2157625; conditional, classical genetics, elevated temperature (34°C) PMID:2157625; conditional, classical genetics, elevated temperature (36°C) PMID:17248617
- INO1 (inositol-3-phosphate synthase INO1): reduction of function, classical genetics, inositol free medium | elevated temperature (37°C) PMID:7038391
- CLB3: null, systematic mutation set, elevated temperature (39°C), weak heat-sensitivity; formation of smaller colonies than WT PMID:20398213
- PRP9: conditional, classical genetics, elevated temperature (37°C) PMID:2118103
- BIM1: null, classical genetics, elevated temperature (37°C), fail to grow at 37°C PMID:9398684; reduction of function, systematic mutation set, elevated temperature (42°C) PMID:34663920; reduction of function, classical genetics, elevated temperature (37°C) PMID:36884292
- ALG14 (N-acetylglucosaminyldiphosphodolichol N-acetylglucosaminyltransferase anchoring subunit ALG14): conditional, large-scale survey, elevated temperature (37°C), slow growth PMID:18439903; reduction of function, classical genetics, elevated temperature (38.5°C) PMID:22061998
- YCL001W-A: null, homozygous diploid, systematic mutation set, elevated temperature (37°C) PMID:18780730
- NOP56: conditional, large-scale survey, elevated temperature (37°C), no growth; very slow growth at 34 deg C PMID:18439903
- CTF4: null, homozygous diploid, systematic mutation set, elevated temperature (37°C) PMID:18780730; null, classical genetics, restrictive temperature (38°C), null is lethal at 38 °C PMID:20381454; reduction of function, classical genetics, restrictive temperature (38°C) PMID:20381454
- AIM4: null, homozygous diploid, systematic mutation set, elevated temperature (37°C) PMID:18780730
- RPB4: null, classical genetics, elevated temperature (36°C) PMID:2674672; conditional, classical genetics, elevated temperature (37°C) PMID:2407610; null, systematic mutation set, elevated temperature (39°C), strong heat-sensitivity; absence of growth PMID:20398213
- CDC15: conditional, classical genetics, elevated temperature (37°C), cell cycle arrest in telophase PMID:8491189; conditional, classical genetics, elevated temperature (37°C), eventual cell lysis PMID:9852155; conditional, classical genetics, elevated temperature (36°C) PMID:17248617; 1 more
- SSN2: unspecified, classical genetics, elevated temperature (38°C), slow growth PMID:11139488; null, homozygous diploid, systematic mutation set, elevated temperature (37°C) PMID:18780730
- VPS25: null, homozygous diploid, systematic mutation set, elevated temperature (37°C) PMID:18780730; null, systematic mutation set, elevated temperature (37°C) PMID:19638689
- TFG2: conditional, large-scale survey, elevated temperature (34°C), no growth PMID:18439903
- NMD3: conditional, classical genetics, elevated temperature (37°C) PMID:10022925
- MTQ2 (S-adenosylmethionine-dependent methyltransferase): null, homozygous diploid, systematic mutation set, elevated temperature (37°C) PMID:18780730
- COQ3: null, homozygous diploid, systematic mutation set, elevated temperature (37°C) PMID:18780730
- RSM23: null, homozygous diploid, systematic mutation set, elevated temperature (37°C) PMID:18780730
- RPS3: null, heterozygous diploid, systematic mutation set, elevated temperature (37°C) PMID:18780730
- STO1: null, homozygous diploid, systematic mutation set, elevated temperature (37°C) PMID:18780730; null, systematic mutation set, elevated temperature (37°C) PMID:19638689
- VMA5: null, homozygous diploid, systematic mutation set, elevated temperature (37°C) PMID:18780730
- SSE1: reduction of function, classical genetics, elevated temperature (40°C), mild growth defect PMID:17923091; reduction of function, classical genetics, elevated temperature (40°C), severe growth defect; non-viable PMID:17923091; null, homozygous diploid, systematic mutation set, elevated temperature (37°C) PMID:18780730; 1 more
- RPS6A: null, systematic mutation set, elevated temperature (39°C), medium heat-sensitivity PMID:20398213
- PDC1: null, homozygous diploid, systematic mutation set, elevated temperature (37°C) PMID:18780730; null, systematic mutation set, elevated temperature (37°C) PMID:19638689
- RPG1 (translation initiation factor eIF3 core subunit a): conditional, classical genetics, elevated temperature (37°C) PMID:9694884; conditional, large-scale survey, elevated temperature (37°C), no growth PMID:18439903; conditional, classical genetics, elevated temperature (33°C) PMID:20584985
- FIG4: null, homozygous diploid, systematic mutation set, elevated temperature (37°C) PMID:18780730; null, classical genetics, elevated temperature (37°C), severe growth defect relative to wt at elevated temperature higher PMID:32583743; null, classical genetics, elevated temperature (37°C), minor growth defect relative to wt at elevated temperature PMID:32583743; 2 more
- MDM32: null, homozygous diploid, systematic mutation set, elevated temperature (37°C) PMID:18780730
- PUS1 (pseudouridine synthase PUS1): null, homozygous diploid, systematic mutation set, elevated temperature (37°C) PMID:18780730; null, classical genetics, elevated temperature (37°C) PMID:19806183
- LGE1: null, homozygous diploid, systematic mutation set, elevated temperature (37°C) PMID:18780730
- YIP1: conditional, large-scale survey, elevated temperature (37°C), no growth PMID:18439903
- SRB6: conditional, classical genetics, elevated temperature (37°C) PMID:7753848; overexpression, systematic mutation set, elevated temperature (39°C), exacerbates toxicity PMID:27693355
- ISA2: null, homozygous diploid, systematic mutation set, elevated temperature (37°C) PMID:18780730
- MCK1: null, systematic mutation set, elevated temperature (37°C) PMID:19638689; null, systematic mutation set, elevated temperature (39°C), strong heat-sensitivity; absence of growth PMID:20398213
- RPS18A: null, homozygous diploid, systematic mutation set, elevated temperature (37°C) PMID:18780730
- GPI15: conditional, large-scale survey, elevated temperature (34°C), no growth PMID:18439903
- SMD3: conditional, large-scale survey, elevated temperature (37°C), no growth PMID:18439903
- MAM33 (Mam33p): null, homozygous diploid, systematic mutation set, elevated temperature (37°C) PMID:18780730
- GCN4: overexpression, systematic mutation set, elevated temperature (39°C), exacerbates toxicity PMID:27693355
- ERG1: conditional, classical genetics, elevated temperature (36°C) PMID:200835
- STE20: null, homozygous diploid, systematic mutation set, elevated temperature (37°C) PMID:18780730
- CNS1: conditional, classical genetics, elevated temperature (37°C) PMID:25380751
- XRN1: null, systematic mutation set, elevated temperature (39°C), strong heat-sensitivity; absence of growth PMID:20398213
- TRA1: conditional, classical genetics, elevated temperature (37°C), temperature sensitivity is partially rescued by 1 M sorbitol PMID:18616809; dominant negative, classical genetics, elevated temperature (37°C), reduced growth relative to wt PMID:18950642; null, classical genetics, elevated temperature (37°C), strong growth defect relative to wt, the tra1-R3456Q single mutant, and the tra1-R3389Q,R3390Q doubl PMID:29626083
- RPE1: null, homozygous diploid, systematic mutation set, elevated temperature (37°C) PMID:18780730
- UBP3: null, classical genetics, elevated temperature (37°C) PMID:11076031; null, classical genetics PMID:16997324; reduction of function, classical genetics, elevated temperature (37°C) PMID:16997324; 5 more
- PCF11: conditional, classical genetics, elevated temperature (37°C) PMID:11713271
- POR1 (porin POR1): null, homozygous diploid, systematic mutation set, elevated temperature (37°C) PMID:18780730; null, classical genetics, elevated temperature (37°C) PMID:25171321; null, classical genetics, ethanol (2%) | elevated temperature (37°C), pronounced temperature sensitivity on the nonfermentable carbon source ethanol PMID:30184078; 5 more
- DBF2: null, homozygous diploid, systematic mutation set, elevated temperature (37°C) PMID:18780730; null, systematic mutation set, elevated temperature (39°C), strong heat-sensitivity; absence of growth PMID:20398213; conditional, classical genetics, elevated temperature (33°C) PMID:26090959; 2 more
- UPS2: null, homozygous diploid, systematic mutation set, elevated temperature (37°C) PMID:18780730; null, systematic mutation set, elevated temperature (39°C), medium heat-sensitivity PMID:20398213
- RPC25: conditional, classical genetics, elevated temperature (38°C) PMID:8065349; conditional, classical genetics, elevated temperature (37°C) PMID:15612920; conditional, large-scale survey, elevated temperature (34°C), no growth PMID:18439903
- DBP9: conditional, classical genetics, elevated temperature (37°C) PMID:11565753; conditional, large-scale survey, elevated temperature (37°C), no growth PMID:18439903
- PTC6: null, classical genetics, elevated temperature (37°C) PMID:11967829; null, homozygous diploid, systematic mutation set, elevated temperature (37°C) PMID:18780730; null, classical genetics, elevated temperature (37°C) PMID:25088474
- RPL34A: null, homozygous diploid, systematic mutation set, elevated temperature (37°C) PMID:18780730
- SEC13: conditional, classical genetics, elevated temperature (35°C) PMID:10747086
- RRT14: reduction of function, systematic mutation set, elevated temperature (42°C) PMID:34663920
- GEP5: null, homozygous diploid, systematic mutation set, elevated temperature (37°C) PMID:18780730
- SPP382: conditional, large-scale survey, elevated temperature (34°C), no growth PMID:18439903
- RGP1: null, homozygous diploid, systematic mutation set, elevated temperature (37°C) PMID:18780730; null, systematic mutation set, elevated temperature (39°C), strong heat-sensitivity; absence of growth PMID:20398213
- NUS1: conditional, large-scale survey, elevated temperature (37°C), very slow growth PMID:18439903
- MSS11: null, systematic mutation set, elevated temperature (37°C) PMID:19638689
- SEC27 (coatomer subunit beta'): conditional, classical genetics, elevated temperature (35°C) PMID:22761830
- NME1: reduction of function, classical genetics, elevated temperature (37°C) PMID:15254272; conditional, classical genetics, elevated temperature (37°C), no growth at temperatures above 30 deg C PMID:1741255
- RSC2: conditional, classical genetics, elevated temperature (33°C) PMID:15775977; null, homozygous diploid, systematic mutation set, elevated temperature (37°C) PMID:18780730
- PHS1: conditional, large-scale survey, elevated temperature (37°C), no growth PMID:18439903
- RAS2: null, systematic mutation set, elevated temperature (39°C), strong heat-sensitivity; absence of growth PMID:20398213; null, classical genetics, elevated temperature (36°C) PMID:22870406
- BUD27: null, homozygous diploid, systematic mutation set, elevated temperature (37°C) PMID:18780730; null, classical genetics, elevated temperature (37°C), reduced growth at 37 deg C PMID:19387492; null, systematic mutation set, elevated temperature (39°C), weak heat-sensitivity; formation of smaller colonies than WT PMID:20398213; 1 more
- LSM1: null, classical genetics, elevated temperature (37°C) PMID:10428970; null, homozygous diploid, systematic mutation set, elevated temperature (37°C) PMID:18780730
- YEF3: conditional, classical genetics, elevated temperature (37°C) PMID:16954224
- PMA1: conditional, classical genetics, elevated temperature (39°C) PMID:15104597; conditional, classical genetics, elevated temperature (37°C) PMID:16921548
- NUP85 (Nup85p): null, heterozygous diploid, systematic mutation set, elevated temperature (37°C) PMID:18780730
- ESC2: null, homozygous diploid, systematic mutation set, elevated temperature (37°C) PMID:18780730
- SGO1: null, homozygous diploid, systematic mutation set, elevated temperature (37°C) PMID:18780730
- CTR1: null, heterozygous diploid, systematic mutation set, elevated temperature (37°C) PMID:18780730
- SPT3: null, homozygous diploid, systematic mutation set, elevated temperature (37°C) PMID:18780730; null, systematic mutation set, elevated temperature (39°C), weak heat-sensitivity; formation of smaller colonies than WT PMID:20398213
- NUP82: conditional, classical genetics, elevated temperature (37°C) PMID:7559751; reduction of function, classical genetics PMID:16361228
- CIA2: conditional, large-scale survey, elevated temperature (37°C), no growth PMID:18439903
- ALG5: null, classical genetics, elevated temperature (37°C), slow growth PMID:15794922; null, homozygous diploid, systematic mutation set, elevated temperature (37°C) PMID:18780730
- MRPL8: null, homozygous diploid, systematic mutation set, elevated temperature (37°C) PMID:18780730; null, systematic mutation set, elevated temperature (39°C), strong heat-sensitivity; absence of growth PMID:20398213
- SWI6: null, homozygous diploid, systematic mutation set, elevated temperature (37°C) PMID:18780730; null, systematic mutation set, elevated temperature (37°C) PMID:19638689; null, systematic mutation set, elevated temperature (39°C), strong heat-sensitivity; absence of growth PMID:20398213
- ISD11: conditional, classical genetics, elevated temperature (37°C) PMID:16341089
- SPC19: conditional, large-scale survey, elevated temperature (37°C), no growth PMID:18439903
- MRM1: null, homozygous diploid, systematic mutation set, elevated temperature (37°C) PMID:18780730
- RPT1: conditional, classical genetics, elevated temperature (37°C) PMID:8247132; reduction of function, classical genetics, elevated temperature (37°C) PMID:9724628; reduction of function, classical genetics, elevated temperature (37°C) PMID:22493437
- VPS61: null, systematic mutation set, elevated temperature (39°C), strong heat-sensitivity; absence of growth PMID:20398213
- IST3: null, classical genetics, elevated temperature (37°C) PMID:15565172; null, homozygous diploid, systematic mutation set, elevated temperature (37°C) PMID:18780730
- YMR326C: null, systematic mutation set, elevated temperature (39°C), strong heat-sensitivity; absence of growth PMID:20398213
- RPP1B: null, homozygous diploid, systematic mutation set, elevated temperature (37°C) PMID:18780730
- SPB4: conditional, large-scale survey, elevated temperature (37°C), no growth PMID:18439903
- CAC2: null, homozygous diploid, systematic mutation set, elevated temperature (37°C) PMID:18780730
- PDA1: null, homozygous diploid, systematic mutation set, elevated temperature (37°C) PMID:18780730
- CDC11 (septin CDC11): conditional, classical genetics, elevated temperature (37°C) PMID:9813092; conditional, classical genetics, elevated temperature (36°C) PMID:17248617; conditional, classical genetics, elevated temperature (34°C) PMID:31990274
